Set: negative regulation of cell division
Species: Homo sapiens
Database: Harmonizome dataset GO Biological Process Annotations 2015
Description: Any process that stops, prevents, or reduces the frequency, rate or extent of cell division. (Gene Ontology, GO_0051782)
Link: http://amigo.geneontology.org/amigo/term/GO:0051782
Set type: biological process

Genes (70):
ANAPC1, ANAPC10, ANAPC11, ANAPC2, ANAPC4, ANAPC5, ANAPC7, APC, ASPM, ATM, AURKAIP1, AURKB, BLM, BMP4, BMP7, BUB1, BUB1B, BUB3, CDC16, CDC20, CDC23, CDC26, CDC27, CENPF, CHEK1,
CHMP4C, CSNK2A1, CSNK2A2, DMRT1, E2F7, E2F8, FBXO43, FBXO5, FGFR2, FGFR3, GPR15LG, HORMAD1, INTU, KLHL22, LIF, MAD1L1, MAD2L1, MAD2L2, MSH2, MTBP, MYC, NANOS2, NME6, OSM, PLK1,
PRKAR1A, PSMG2, PTCH1, RAD1, RGCC, RPS6KA2, STIL, SUSD2, TEX14, TOM1L1, TOM1L2, TPR, TTK, TXNIP, UBE2C, UBE2D1, UBE2E1, VPS4A, ZFYVE19, ZNF207
